Pathway: Endogenous_cannabinoid_signaling
Species: Homo sapiens
Database: PANTHER Pathway, Enrichment Map gene sets
Identifier: P05730

Genes (23):
- GNB1 (G protein subunit beta 1)
- GNB3 (G protein subunit beta 3)
- PLCB2 (phospholipase C beta 2)
- GNGT2 (G protein subunit gamma transducin 2)
- CACNA1B (calcium voltage-gated channel subunit alpha1 B)
- PLCB3 (phospholipase C beta 3)
- GRM1 (glutamate metabotropic receptor 1)
- GNAI3 (G protein subunit alpha i3)
- GNG3 (G protein subunit gamma 3)
- GNG11 (G protein subunit gamma 11)
- CACNA1G (calcium voltage-gated channel subunit alpha1 G)
- GNB2 (G protein subunit beta 2)
- GNAI1 (G protein subunit alpha i1)
- CNR1 (cannabinoid receptor 1)
- PLCB1 (phospholipase C beta 1)
- GNG5 (G protein subunit gamma 5)
- GNG4 (G protein subunit gamma 4)
- CACNA1A (calcium voltage-gated channel subunit alpha1 A)
- GRM5 (glutamate metabotropic receptor 5)
- GNG8 (G protein subunit gamma 8)
- GNB4 (G protein subunit beta 4)
- GNG7 (G protein subunit gamma 7)
- GNAO1 (G protein subunit alpha o1)
